# cervix carcinoma

Organism: Rattus norvegicus
Source: Rat Genome Database disease ontology annotations
Evidence codes: ISO sequence orthology

A cervical cancer that is located in the cervix uteri or located in the cervical area and that has material basis in abnormally proliferating cells derives from epithelial cells.

Genes annotated directly (18):
- Sparc (secreted protein acidic and cysteine rich): ISO PMID:16434596
- Ptk2 (protein tyrosine kinase 2): ISO PMID:14675348
- Ptgs1 (prostaglandin-endoperoxide synthase 1): disease progression, ISO PMID:16803521
- Tk1 (thymidine kinase 1): ISO PMID:11474248
- H19 (H19 imprinted maternally expressed transcript): ISO PMID:11997082
- Gstt1 (glutathione S-transferase theta 1): susceptibility, ISO PMID:10813720
- Apex1 (apurinic/apyrimidinic endodeoxyribonuclease 1): ISO PMID:19202550
- Cd9 (CD9 molecule): disease progression, ISO PMID:14695144
- Tsg101 (tumor susceptibility 101): ISO PMID:10505033; ISO PMID:10600297
- Gstm1 (glutathione S-transferase mu 1): onset, ISO PMID:10813720
- Mgmt (O-6-methylguanine-DNA methyltransferase): ISO PMID:17234722
- Fgfr3 (fibroblast growth factor receptor 3): ISO PMID:10471491
- Erap1 (endoplasmic reticulum aminopeptidase 1): ISO PMID:19202550
- Bak1 (BCL2-antagonist/killer 1): ISO PMID:12771926
- Tap2 (transporter 2, ATP binding cassette subfamily B member): susceptibility, ISO PMID:17366619
- Efemp2 (EGF-like fibulin extracellular matrix protein 2): exacerbates, ISO PMID:24737201
- Ccnd3 (cyclin D3): ISO PMID:14751136
- Bag1 (BAG cochaperone 1): ISO PMID:10047462

Further genes annotated to more specific terms (27):
Birc2 Tnfrsf4 Tff1 Ccr4 Stk11 Bax Tp53 Pik3ca Fos Csf1r Ccl22 Tmbim6 Cd82 Adar Smad3 Fosl1 Tnfsf4 Brip1 Mir21 Tymp Fgf7 Mir31 Foxp3 Tfrc Spink1
Pdpn Timp2

Identifier: DOID:2893
Synonyms: carcinoma cervix uteri; carcinoma of cervix; carcinoma of the cervix uteri; cervical carcinoma
Parent terms: is a carcinoma; is a cervical cancer
Child terms with annotated genes: cervical adenocarcinoma (5); cervical squamous cell carcinoma (23)
